Organism: Homo sapiens
Source: ChEA3, GTEx co-expression library
Content: the 300 genes whose expression follows the factor's most closely across GTEx samples

Co-expressed genes (300):
TPM3P9, HOXB13, KLK4, SLC45A3, ANO7, KLKP1, KLK2, NKX3-1, POTEG, CHRNA2, LINC01926, CREB3L4, SPDEF, ACP3, POTEH, SLC30A4, NCAPD3, ELK4, RDH11, STEAP2, ZNF613, TRPM8, PCAT4, KLK3, LINC01297,
DUXAP8, TMPRSS2, POTEM, C19orf48P, PRAC1, LMAN1L, PAK1IP1, PRAC2, CPLX3, FOXA1, LSAMP-AS1, HOXA11-AS, LINC02297, ZNF813, NEFH, PRIM2, AMD1, TRPV6, DMXL1, TTC6, SOCS2-AS1, ZNF350, FAM111A, MLPH, GATA2,
ZNF615, ZNF827, CFAP69, SRSF6, AP1B1P1, GCNT2, ZNF816, RLN1, SERHL, CBFA2T2, PNPLA7, CYP4F30P, FBXL8, ZNF75D, VPS54, TRIM68, TMCO4, PGM3, RBM6, FAM111A-DT, LINC01659, ABCC4, CLK2, ZNF789, ZNF765,
SRSF1, CPNE4, ZNF432, CEACAM22P, SORD, PLPP5, SGSM3, HERPUD1, DDX39B, RPL17, ARFIP2, ZNF841, TMEM141, ZNF525, RPS24, MALT1, ZNF875, ZNF140, RCAN3, LINC00161, ZNF589, GOLGB1, EBF4, TTC17, NUMA1,
CDK3, OFD1, TBX3, ZNF558, NSUN5P1, RBM39, CCNL2, CEP89, HEXD, DPH7, ALDH1A3, FAAH, PAPOLA, ZNF252P-AS1, IRF3, CHD3, AHSA2P, RABEP2, RPL7A, RPL5, ALG13, KAT2A, RPL11, PCGEM1, ZNF692,
THUMPD1, GGA2, PAGE4, EEF1D, RACK1, HEMK1, RBM5, CDAN1, WDR73, GATAD1, HMGXB3, OR51E2, ACIN1, RPLP0P2, ALOX15B, GLB1L2, ZNF320, PRPF3, WDR6, CDK5RAP3, MESP1, PCID2, NOL8, C8orf82, ARLNC1,
SRSF7, RPL23, ZNF83, RPS3A, OGT, COG3, ODR4, ATP2C1, TMEM198B, NAT9, WDR27, NPDC1, RPL18, RPS20, ICE2, RPS27A, RPL35A, DPP4, ZNF587, FZD10-AS1, AUP1, CCAR1, RPL6, RPS6, SEC61A1,
ZNF577, ALG2, GREB1, PCED1A, MON1B, CPA6, RPS7, NBL1, TIAL1, ZNF616, RPL36, FOLH1, PRP4K, SIDT2, EVX1, DDX56, RPL34, GAS5, TRA2A, HNRNPH1, PNN, ZC3H11A, LINC01213, TAF1C, RPL14,
EIF3E, LRRC75B, RPS15A, DSCAM-AS1, RPL26, ELP2, SHROOM1, METTL25B, RPS5, SERP1, RBMX, RPL12, HMG20B, ZNF468, CTPS2, TIA1, RUSF1, CORO1B, RPL13, PRDM8, ZBTB1, RFPL2, DDX55, GMPPA, RPS11,
RPL10, PRPF39, RPL10A, ZNF226, RPL24, ZNF202, RFPL1, PAK4, RPL8, RBM4, ANKRD49, RPL7, SMS, CDC16, ARHGEF38, POLR2H, TRMT1, NPY, DPAGT1, RBCK1, SPON2, CD46, SYNE4, AKTIP, TMEM214,
KHDC4, ZNF354B, ARFGAP3, CANT1, ADPGK, RPS3, LRRC14, ANKRD10, SF3B1, MOGS, RPL9, CDC42EP5, PARP11, FAM193B, HNRNPA1, ZNF888, ZNF28, ANAPC4, H2BC5, CLHC1, RPL13A, RPS27, UHRF2, AKAP17A, RPS8,
LINC01238, UBXN4, ZFX, LINC01036, CXXC1, ZKSCAN1, TXLNA, HOXA13, CENPN, DM1-AS, CLK1, NONO, RPL31, PRKCSH, MOV10, SNHG8, RPL41, SLC39A6, WNK4, RPL27A, ZNF678, RPS9, SNHG18, CBR3-AS1, ARHGAP8

Transcription factor: ZNF761 (zinc finger protein 761)
